Organism: Homo sapiens
Source: miEAA, MNDR precursor

microRNAs (529):
hsa-mir-325, hsa-mir-183, hsa-mir-202, hsa-mir-25, hsa-mir-491, hsa-mir-508, hsa-mir-499b, hsa-mir-526a-2, hsa-mir-326, hsa-mir-517c, hsa-mir-519a-1, hsa-mir-760, hsa-mir-617, hsa-mir-376b, hsa-mir-518e, hsa-mir-106b, hsa-mir-34a, hsa-mir-335, hsa-mir-378c, hsa-mir-204, hsa-mir-147b, hsa-mir-30e, hsa-mir-1233-1, hsa-mir-103b-2, hsa-mir-3130-1,
hsa-mir-103a-1, hsa-mir-101-2, hsa-mir-24-1, hsa-mir-181c, hsa-mir-3179-1, hsa-mir-596, hsa-mir-663b, hsa-mir-302a, hsa-mir-1285-2, hsa-mir-455, hsa-mir-16-2, hsa-mir-125b-2, hsa-mir-647, hsa-mir-1246, hsa-mir-1245a, hsa-mir-527, hsa-mir-718, hsa-mir-526a-1, hsa-mir-329-2, hsa-mir-147a, hsa-mir-222, hsa-mir-411, hsa-mir-3196, hsa-mir-561, hsa-mir-374a,
hsa-mir-130a, hsa-mir-218-2, hsa-mir-410, hsa-mir-382, hsa-mir-941-1, hsa-mir-636, hsa-mir-27a, hsa-mir-484, hsa-mir-522, hsa-mir-24-2, hsa-mir-520g, hsa-mir-885, hsa-mir-548a-2, hsa-mir-200b, hsa-mir-432, hsa-mir-105-2, hsa-mir-28, hsa-mir-1827, hsa-mir-27b, hsa-mir-758, hsa-mir-633, hsa-mir-29a, hsa-mir-765, hsa-mir-501, hsa-mir-544b,
hsa-mir-194-2, hsa-mir-615, hsa-mir-519d, hsa-mir-299, hsa-mir-7-3, hsa-mir-1229, hsa-mir-512-2, hsa-mir-210, hsa-mir-3179-2, hsa-mir-575, hsa-mir-330, hsa-mir-384, hsa-mir-1258, hsa-mir-938, hsa-mir-331, hsa-mir-7-2, hsa-mir-520d, hsa-mir-630, hsa-mir-433, hsa-mir-657, hsa-mir-494, hsa-mir-1299, hsa-mir-3179-3, hsa-mir-378i, hsa-mir-124-1,
hsa-mir-519a-2, hsa-mir-577, hsa-mir-1301, hsa-mir-133b, hsa-mir-107, hsa-mir-548c, hsa-mir-451a, hsa-mir-504, hsa-mir-1322, hsa-mir-20a, hsa-mir-3151, hsa-mir-542, hsa-mir-514a-2, hsa-mir-302b, hsa-mir-376c, hsa-mir-490, hsa-mir-873, hsa-mir-449b, hsa-mir-26a-2, hsa-mir-1302-3, hsa-mir-339, hsa-mir-507, hsa-mir-106a, hsa-mir-532, hsa-mir-23b,
hsa-mir-374b, hsa-mir-3940, hsa-mir-16-1, hsa-mir-550b-1, hsa-mir-362, hsa-mir-744, hsa-mir-181a-1, hsa-mir-624, hsa-mir-150, hsa-mir-30a, hsa-mir-550a-2, hsa-mir-221, hsa-mir-495, hsa-mir-622, hsa-mir-518a-2, hsa-mir-9-3, hsa-mir-136, hsa-mir-146b, hsa-mir-19b-2, hsa-mir-129-1, hsa-mir-509-1, hsa-mir-151a, hsa-mir-502, hsa-mir-1302-5, hsa-mir-450a-1,
hsa-mir-1286, hsa-mir-373, hsa-mir-655, hsa-mir-571, hsa-mir-187, hsa-mir-625, hsa-mir-29b-2, hsa-mir-34b, hsa-mir-132, hsa-mir-593, hsa-mir-195, hsa-mir-1245b, hsa-mir-218-1, hsa-mir-1234, hsa-mir-223, hsa-mir-216b, hsa-mir-124-3, hsa-mir-1915, hsa-mir-1202, hsa-mir-376a-2, hsa-mir-340, hsa-mir-1260a, hsa-mir-942, hsa-mir-301a, hsa-mir-874,
hsa-mir-550a-3, hsa-mir-516b-1, hsa-mir-499a, hsa-mir-30b, hsa-mir-1323, hsa-mir-133a-2, hsa-mir-1302-1, hsa-mir-152, hsa-mir-1227, hsa-mir-2861, hsa-mir-181d, hsa-mir-155, hsa-mir-33b, hsa-mir-1233-2, hsa-mir-129-2, hsa-mir-1271, hsa-mir-509-3, hsa-mir-1224, hsa-mir-552, hsa-mir-125a, hsa-mir-574, hsa-mir-338, hsa-mir-550b-2, hsa-mir-569, hsa-mir-640,
hsa-mir-424, hsa-mir-139, hsa-mir-148b, hsa-mir-208a, hsa-mir-2355, hsa-mir-378d-2, hsa-mir-1302-7, hsa-mir-9-2, hsa-mir-324, hsa-mir-548a-3, hsa-mir-126, hsa-let-7c, hsa-mir-638, hsa-mir-595, hsa-mir-590, hsa-mir-591, hsa-let-7e, hsa-mir-100, hsa-mir-616, hsa-mir-1909, hsa-mir-182, hsa-mir-637, hsa-mir-1249, hsa-mir-933, hsa-mir-520a,
hsa-mir-642a, hsa-mir-659, hsa-mir-516a-2, hsa-mir-1231, hsa-mir-10a, hsa-mir-130b, hsa-mir-551a, hsa-mir-200a, hsa-mir-608, hsa-mir-302c, hsa-mir-1297, hsa-mir-516a-1, hsa-mir-181a-2, hsa-mir-323b, hsa-mir-96, hsa-mir-514a-3, hsa-mir-513b, hsa-mir-181b-1, hsa-mir-450a-2, hsa-let-7a-3, hsa-mir-33a, hsa-mir-211, hsa-mir-1183, hsa-mir-612, hsa-mir-493,
hsa-mir-557, hsa-mir-379, hsa-mir-520b, hsa-mir-1290, hsa-mir-1303, hsa-mir-572, hsa-mir-378d-1, hsa-mir-320b-1, hsa-mir-367, hsa-mir-17, hsa-mir-548d-1, hsa-mir-767, hsa-mir-140, hsa-mir-944, hsa-mir-711, hsa-mir-346, hsa-mir-372, hsa-mir-302e, hsa-mir-371a, hsa-mir-199a-2, hsa-mir-103a-2, hsa-mir-21, hsa-mir-18b, hsa-mir-3148, hsa-mir-215,
hsa-mir-518c, hsa-mir-19a, hsa-mir-489, hsa-mir-652, hsa-mir-675, hsa-mir-1273c, hsa-mir-544a, hsa-mir-487b, hsa-mir-181b-2, hsa-mir-598, hsa-mir-601, hsa-mir-298, hsa-mir-646, hsa-mir-99a, hsa-mir-98, hsa-mir-32, hsa-mir-193a, hsa-mir-320e, hsa-mir-610, hsa-mir-378a, hsa-mir-1293, hsa-mir-212, hsa-mir-539, hsa-mir-19b-1, hsa-mir-1275,
hsa-mir-138-1, hsa-mir-602, hsa-let-7a-2, hsa-mir-941-4, hsa-mir-297, hsa-mir-521-1, hsa-mir-505, hsa-mir-301b, hsa-mir-135b, hsa-mir-378h, hsa-mir-514a-1, hsa-mir-520h, hsa-mir-7-1, hsa-mir-520c, hsa-mir-137, hsa-mir-145, hsa-mir-15a, hsa-mir-138-2, hsa-mir-122, hsa-mir-661, hsa-mir-323a, hsa-mir-516b-2, hsa-mir-621, hsa-mir-513a-2, hsa-mir-186,
hsa-mir-20b, hsa-mir-1228, hsa-mir-320b-2, hsa-mir-92a-2, hsa-mir-513c, hsa-mir-1-2, hsa-mir-517a, hsa-mir-506, hsa-mir-515-1, hsa-mir-509-2, hsa-mir-381, hsa-mir-548b, hsa-mir-15b, hsa-mir-30c-1, hsa-mir-192, hsa-mir-629, hsa-mir-10b, hsa-mir-151b, hsa-mir-503, hsa-mir-224, hsa-mir-1296, hsa-mir-526b, hsa-mir-23a, hsa-mir-302f, hsa-mir-2110,
hsa-mir-105-1, hsa-mir-31, hsa-mir-194-1, hsa-mir-337, hsa-mir-18a, hsa-mir-133a-1, hsa-mir-628, hsa-mir-328, hsa-mir-1302-4, hsa-mir-128-2, hsa-mir-135a-2, hsa-mir-520e, hsa-mir-369, hsa-mir-99b, hsa-mir-497, hsa-mir-184, hsa-mir-642b, hsa-mir-3163, hsa-mir-423, hsa-mir-302d, hsa-mir-512-1, hsa-mir-196b, hsa-mir-668, hsa-mir-614, hsa-mir-421,
hsa-mir-548d-2, hsa-let-7b, hsa-mir-92a-1, hsa-mir-296, hsa-mir-342, hsa-mir-141, hsa-mir-1305, hsa-mir-22, hsa-mir-650, hsa-mir-199a-1, hsa-mir-370, hsa-mir-191, hsa-mir-365b, hsa-mir-216a, hsa-mir-583, hsa-mir-134, hsa-mir-592, hsa-let-7f-2, hsa-mir-320d-2, hsa-mir-449a, hsa-mir-1256, hsa-mir-26b, hsa-mir-605, hsa-mir-143, hsa-let-7g,
hsa-mir-422a, hsa-mir-448, hsa-mir-584, hsa-mir-648, hsa-mir-483, hsa-mir-378g, hsa-mir-29b-1, hsa-mir-431, hsa-mir-567, hsa-mir-4306, hsa-mir-9-1, hsa-mir-515-2, hsa-mir-922, hsa-mir-1302-8, hsa-mir-425, hsa-mir-30c-2, hsa-mir-378e, hsa-mir-377, hsa-mir-658, hsa-mir-599, hsa-mir-518f, hsa-mir-144, hsa-mir-128-1, hsa-mir-1266, hsa-mir-663a,
hsa-mir-154, hsa-mir-124-2, hsa-mir-92b, hsa-mir-429, hsa-mir-452, hsa-mir-378b, hsa-mir-214, hsa-mir-525, hsa-mir-93, hsa-mir-3130-2, hsa-mir-363, hsa-mir-520f, hsa-mir-197, hsa-let-7a-1, hsa-mir-500b, hsa-let-7f-1, hsa-mir-375, hsa-mir-524, hsa-mir-320d-1, hsa-mir-1-1, hsa-mir-519e, hsa-mir-127, hsa-mir-320c-2, hsa-mir-29c, hsa-let-7i,
hsa-mir-519b, hsa-mir-521-2, hsa-mir-185, hsa-mir-198, hsa-mir-409, hsa-mir-148a, hsa-mir-383, hsa-mir-320a, hsa-mir-149, hsa-mir-206, hsa-mir-492, hsa-mir-3186, hsa-mir-550a-1, hsa-mir-200c, hsa-let-7d, hsa-mir-454, hsa-mir-188, hsa-mir-1285-1, hsa-mir-345, hsa-mir-376a-1, hsa-mir-766, hsa-mir-487a, hsa-mir-34c, hsa-mir-510, hsa-mir-142,
hsa-mir-518a-1, hsa-mir-498, hsa-mir-1471, hsa-mir-135a-1, hsa-mir-603, hsa-mir-513a-1, hsa-mir-190b, hsa-mir-451b, hsa-mir-365a, hsa-mir-485, hsa-mir-1207, hsa-mir-1181, hsa-mir-361, hsa-mir-300, hsa-mir-101-1, hsa-mir-217, hsa-mir-95, hsa-mir-548a-1, hsa-mir-1469, hsa-mir-153-1, hsa-mir-320c-1, hsa-mir-125b-1, hsa-mir-199b, hsa-mir-193b, hsa-mir-660,
hsa-mir-941-3, hsa-mir-500a, hsa-mir-329-1, hsa-mir-1302-6, hsa-mir-523, hsa-mir-208b, hsa-mir-564, hsa-mir-1179, hsa-mir-196a-2, hsa-mir-378f, hsa-mir-632, hsa-mir-4257, hsa-mir-205, hsa-mir-450b, hsa-mir-103b-1, hsa-mir-190a, hsa-mir-519c, hsa-mir-518b, hsa-mir-196a-1, hsa-mir-153-2, hsa-mir-708, hsa-mir-449c, hsa-mir-146a, hsa-mir-570, hsa-mir-488,
hsa-mir-1302-2, hsa-mir-30d, hsa-mir-671, hsa-mir-26a-1

microRNA set: Contact dermatitis
